Organism: Danio rerio
Source: FishEnrichr library GO Biological Process GeneRIF
Set type: genes linked to the term through PubMed papers that mention both

Genes (14):
- kiss1ra (KISS1 receptor a)
- kiss2 (kisspeptin 2)
- lhx9 (LIM homeobox 9)
- gsc (goosecoid)
- mecp2 (methyl CpG binding protein 2)
- hdac1 (histone deacetylase 1)
- her4.2 (hairy-related 4, tandem duplicate 2)
- ldb1b (LIM domain binding 1b)
- cdk10 (cyclin dependent kinase 10)
- lhx2b (LIM homeobox 2b)
- raf1a (Raf-1 proto-oncogene, serine/threonine kinase a)
- kiss1 (KiSS-1 metastasis suppressor)
- hey1 (hes related family bHLH transcription factor with YRPW motif 1)
- stat3 (signal transducer and activator of transcription 3 (acute-phase response factor))

Gene set: positive regulation of neurogenesis (GO:0050769)
